PMC6058390-13073 2018 567 MOESM1 ESM.docx-1-E2F5 E2F5
Homo sapiens, Enrichr library Rummagene transcription factors

Study: PMC6058390
Set type: gene sets mined from supplementary tables of open-access papers
Resource: https://rummagene.com/

Genes (20):
- RRM1 (ribonucleotide reductase catalytic subunit M1)
- CDKN2C (cyclin dependent kinase inhibitor 2C)
- CDC6 (cell division cycle 6)
- PCNA (proliferating cell nuclear antigen)
- BRCA1 (BRCA1 DNA repair associated)
- CDKN3 (cyclin dependent kinase inhibitor 3)
- CCNE1 (cyclin E1)
- DHFR2 (dihydrofolate reductase 2)
- RRM2 (ribonucleotide reductase regulatory subunit M2)
- MCM2 (minichromosome maintenance complex component 2)
- MSH2 (mutS homolog 2)
- MCM6 (minichromosome maintenance complex component 6)
- NPAT (nuclear protein, coactivator of histone transcription)
- SLBP (stem-loop histone mRNA binding protein)
- CDC45 (cell division cycle 45)
- NASP (nuclear autoantigenic sperm protein)
- DHFR (dihydrofolate reductase)
- E2F1 (E2F transcription factor 1)
- CCNE2 (cyclin E2)
- CDC25A (cell division cycle 25A)
